Warburg micro syndrome 2
Xenopus laevis, Alliance of Genome Resources disease annotations

A Warburg micro syndrome that has material basis in autosomal recessive inheritance of homozygous or compound heterozygous mutation in the RAB3GAP2 gene on chromosome 1q41.

Identifier: DOID:0110717
Synonyms: MICRO SYNDROME 2; WARBM2
Parent terms: is a Warburg micro syndrome
Evidence codes: IEA electronic annotation

Associated genes (1):
- rab3gap2.L (RAB3 GTPase activating non-catalytic protein subunit 2 L homeolog): implicated via orthology, IEA based on RAB3GAP2 (Hsa)
